# GOBP_NITRIC_OXIDE_CGMP_MEDIATED_SIGNALING

Organism: Homo sapiens
Source: MSigDB 2026.2.Hs, GO biological process

nitric oxide-cGMP-mediated signaling

Members (17):
- DDAH1 (dimethylarginine dimethylaminohydrolase 1)
- VEGFA (vascular endothelial growth factor A)
- APOE (apolipoprotein E)
- NOS3 (nitric oxide synthase 3)
- INS (insulin)
- CD36 (CD36 molecule (CD36 blood group))
- NOS1 (nitric oxide synthase 1)
- THBS1 (thrombospondin 1)
- ATP2B4 (ATPase plasma membrane Ca2+ transporting 4)
- SCARB1 (scavenger receptor class B member 1)
- AGT (angiotensinogen)
- KCNC2 (potassium voltage-gated channel subfamily C member 2)
- KDR (kinase insert domain receptor)
- AGTR2 (angiotensin II receptor type 2)
- GUCY1B1 (guanylate cyclase 1 soluble subunit beta 1)
- GUCY1A1 (guanylate cyclase 1 soluble subunit alpha 1)
- NOS2 (nitric oxide synthase 2)

Exact source: GO:0038060
